Organism: Xenopus tropicalis
Source: Gene Ontology annotations
Aspect: molecular function
Evidence codes: IBA biological aspect of ancestor; IEA electronic annotation

Genes annotated directly (1):
- plpp1: enables, IEA

Genes annotated directly: enables, IEA; IBA (7):
lpin2, plpp5, lpin3, plpp3, lpin1, plpp2, plpp4

Genes annotated directly: enables, IBA (7):
XB5961369, plppr3, plppr5, plppr2, plppr1, plppr4, slc38a9

GO term: phosphatidate phosphatase activity
Catalysis of the reaction: a 1,2-diacylglycerol 3-phosphate + H2O = a 1,2-diacyl-sn-glycerol + phosphate.
Identifier: GO:0008195
Synonyms: phosphatidate phosphohydrolase activity
Parent terms: is a lipid phosphatase activity
